Phenotype: hydrostatic pressure resistance: increased
Species: Saccharomyces cerevisiae S288C
Database: Saccharomyces Genome Database phenotype annotations
Description: The level of resistance to increased hydrostatic pressure.

Genes whose perturbation gives this phenotype (2):
- GPP1 (glycerol-1-phosphatase GPP1): null, classical genetics, high pressure (25MPa), high pressure growth is enhanced relative to wt PMID:37379203
- TOR1 (phosphatidylinositol kinase-related protein kinase TOR1): activation, classical genetics, high pressure (25MPa), moderate increase in resistance to high pressure, based on improved growth relative to wt PMID:32801125
